GO term: negative regulation of interleukin-1 production
Species: Bos taurus
Database: Gene Ontology annotations
Description: Any process that stops, prevents, or reduces the frequency, rate, or extent of interleukin-1 production.
Identifier: GO:0032692
Synonyms: down regulation of interleukin-1 production; down-regulation of interleukin-1 production; downregulation of interleukin-1 production; negative regulation of IL-1 production
Parent terms: is a negative regulation of cytokine production; is a regulation of interleukin-1 production
Regulates: negatively regulates interleukin-1 production
Child terms with annotated genes: negative regulation of interleukin-1 beta production (11)
Aspect: biological process
Evidence codes: IEA electronic annotation

Genes annotated directly (2):
- NR1H4 (nuclear receptor subfamily 1 group H member 4): involved in, IEA
- PML (PML nuclear body scaffold): involved in, IEA

Further genes annotated to more specific terms (10):
APOA1, ARRB2, CPTP, ELF4, GHRL, GLTPD2, IGF1, SERPINB1, TNFAIP3, ZC3H12A
